# spinal cord (part 2 of 2)

Organism: Danio rerio
Source: ZFIN single-gene phenotypes, by affected structure or process
Aspect: zebrafish anatomy

Genes whose perturbation gives this phenotype, continued:
- asah1b: (neuron degenerate) WT + MO1-asah1b ZDB-PUB-120702-10
- ptmab: (bent) WT + MO1-ptmab ZDB-PUB-130923-13; (bent) WT + MO2-ptmab ZDB-PUB-130923-13; (bent) WT + MO1-ptmab + MO2-ptmab ZDB-PUB-130923-13
- jag2b: (motor neuron increased amount) AB + MO8-jag2b ZDB-PUB-070330-44; (motor neuron mislocalised) AB + MO8-jag2b ZDB-PUB-070330-44; (GABAergic neuron increased amount) AB + MO8-jag2b ZDB-PUB-070330-44; 1 more
- zfyve9a: (generation of neurons process quality) AB + MO1-zfyve9a + MO2-zfyve9a ZDB-PUB-150224-3
- dync1h1: (dorsal region has fewer parts of type oligodendrocyte) dync1h1<vu76/vu76>; vu12Tg ZDB-PUB-141210-13; (myelination decreased process quality) dync1h1<vu76/vu76> ZDB-PUB-141210-13
- lbx1b (ladybird homeobox 1b): (inhibitory interneuron decreased amount) lbx1b<hu3534/hu3534> ZDB-PUB-210820-8
- hecw2a (HECT, C2 and WW domain containing E3 ubiquitin protein ligase 2a): (opaque) AB + MO1-hecw2a + MO4-tp53 ZDB-PUB-201120-157; (motor neuron disorganized) rw0Tg + MO2-hecw2a ZDB-PUB-201120-157; (opaque) AB + MO2-hecw2a ZDB-PUB-201120-157; 1 more
- als2b: (neuron decreased amount) WT + MO1-als2b ZDB-PUB-080622-17
- swap70b (switching B cell complex subunit SWAP70b): (oligodendrocyte decreased amount) vu12Tg + MO3-swap70b ZDB-PUB-110901-28; (neuronal stem cell increased amount) vu12Tg + MO3-swap70b ZDB-PUB-110901-28
- dhrs12la: (cell population proliferation increased occurrence) WT + MO1-dhrs12la ZDB-PUB-191110-8; (increased amount) WT + MO1-dhrs12la ZDB-PUB-191110-8; (astrocyte increased amount) zf167Tg + MO1-dhrs12la ZDB-PUB-191110-8; 6 more
- stil: (mitotic cell cycle increased occurrence) WT + MO4-stil ZDB-PUB-131121-7
- prpf8: (degenerate) prpf8<gl1/gl1> ZDB-PUB-130708-8
- bmp1a (bone morphogenetic protein 1a): (curved) bmp1a<sa2416/sa2416> ZDB-PUB-180808-7
- evx2: (has extra parts of type glycinergic neuron) evx2<sa140/sa140> ZDB-PUB-160222-2; (has fewer parts of type glutamatergic neuron) evx2<sa140/sa140> ZDB-PUB-160222-2
- fzd7b: (has fewer parts of type ependymal cell motile cilium) AB + MO2-fzd7b ZDB-PUB-200422-170
- vegfab: (anatomical region has fewer parts of type angiogenic sprout) vegfab<bns92/bns92>; ci1Tg ZDB-PUB-170901-9
- col17a1a (collagen, type XVII, alpha 1a): (curved) WT + MO2-col17a1a ZDB-PUB-160121-9
- ccdc57: (spatial pattern) ccdc57<ouc2034/ouc2034> ZDB-PUB-230303-42; (asymmetrically curved) ccdc57<ouc2034/ouc2034> ZDB-PUB-230303-42
- glrx2: (apoptotic) WT + MO1-glrx2 ZDB-PUB-111206-8
- adgrg1 (adhesion G protein-coupled receptor G1): (central nervous system myelination premature) adgrg1<stl13/stl13> (AB) ZDB-PUB-150122-4; (central nervous system myelination decreased occurrence) adgrg1<stl13/stl13> (AB) ZDB-PUB-150122-4; (oligodendrocyte decreased amount) adgrg1<stl13/stl13> (AB) ZDB-PUB-150122-4; 10 more
- ptena: (oligodendrocyte increased amount) vu12Tg + MO1-ptena + MO4-tp53 ZDB-PUB-160725-7
- pogza: (decreased size) WT + MO1-pogza ZDB-PUB-151109-1; (decreased thickness) WT + MO1-pogza ZDB-PUB-151109-1
- gba1: (curved) gba1<sh391/sh391> (TL) ZDB-PUB-150918-13
- ist1: (motor neuron truncated) AB + MO1-ist1 ZDB-PUB-130816-26; (motor neuron branchiness) AB + MO1-ist1 ZDB-PUB-130816-26
- ccnk: (curved) WT + CRISPR1-ccnk ZDB-PUB-180821-2; (curved) WT + MO1-ccnk ZDB-PUB-180821-2; (curved) WT + MO2-ccnk ZDB-PUB-180821-2
- lmx1bb: (absent) lmx1bb<jj410/jj410> ZDB-PUB-160825-11
- rras: (neural tube duplicated) WT + MO1-rras ZDB-PUB-180518-6
- peli1b: (anterior region decreased size) WT + MO1-peli1b ZDB-PUB-190205-11
- cygb1: (apoptotic process increased process quality) cygb1<sud20/sud20> (RW) ZDB-PUB-201229-21; (cell death increased process quality) cygb1<sud20/sud20> (RW) ZDB-PUB-201229-21
- mgat1b: (alpha-1,3-mannosylglycoprotein 2-beta-N-acetylglucosaminyltransferase activity decreased process quality) mgat1b<ecu300/ecu300> (AB) ZDB-PUB-240828-6
- pla2g6: (malformed) TL + MO1-pla2g6 + MO4-tp53 ZDB-PUB-180119-5
- noto: (has fewer parts of type primary motor neuron) noto<n1/n1> ZDB-PUB-970812-3; (posterior region lacks all parts of type primary motor neuron) noto<n1/n1> ZDB-PUB-970812-3
- gli3: (physical object quality) WT + MO1-gli3 + MO2-gli3 ZDB-PUB-081217-8
- psmb1: (apoptotic process increased occurrence) psmb1<hi2939Tg/hi2939Tg> ZDB-PUB-221209-7
- grna: (decreased length) ml2Tg + MO4-grna ZDB-PUB-170331-2
- rdh10a: (decreased distribution) sk72Tg + MO1-rdh10a + MO2-rdh10a + MO4-tp53 ZDB-PUB-150924-8; (decreased amount) sk72Tg + MO1-rdh10a + MO2-rdh10a + MO4-tp53 ZDB-PUB-150924-8
- tmem33: (decreased amount) qmc61Tg + MO1-tmem33 + MO2-tmem33 ZDB-PUB-190215-8
- dharma: (morphology) dharma<m168/m168> (AB) ZDB-PUB-970210-22
- rfx4: (decreased amount) rfx4<uw8013/uw8013> ZDB-PUB-171216-6
- fut8a: (lacks all parts of type motor neuron neuron projection) AB + MO1-fut8a ZDB-PUB-101115-20; (curvature) WT + MO1-fut8a ZDB-PUB-230109-6
- ift74 (intraflagellar transport 74): (cilium absent) ift74<ouc2031/ouc2031> ZDB-PUB-210911-10; (cilium decreased amount) TU + MO2-ift74 ZDB-PUB-210204-5; (cilium decreased distribution) TU + MO2-ift74 ZDB-PUB-210204-5; 1 more
- ndr2: (morphology) ndr2<m294/m294> (AB) ZDB-PUB-970210-22; (morphology) ndr2<m101/m101> (AB) ZDB-PUB-970210-22; (morphology) ndr2<m122/m122> (AB) ZDB-PUB-970210-22
- dla: (glial cell decreased amount) dla<hi781Tg> ZDB-PUB-101115-11
- actr10: (has fewer parts of type spinal cord glioblast) actr10<nl15/nl15>; sl3Tg; vu19Tg ZDB-PUB-171028-13; (axon swollen) actr10<stl83/stl83>; pt303Tg ZDB-PUB-171028-13; (central nervous system myelination decreased occurrence) actr10<nl15/nl15> ZDB-PUB-171028-13; 5 more
- mapk7: (curvature) WT + CRISPR1-mapk7 ZDB-PUB-170718-5
- pard3ab: (has fewer parts of type radial glial cell) WT + MO8-pard3ab ZDB-PUB-140101-23; (has fewer parts of type oligodendrocyte) vu12Tg + MO8-pard3ab ZDB-PUB-140101-23
- mib1: (increased distribution) mib1<ta52b/ta52b> ZDB-PUB-240609-9; (glial cell decreased amount) mib1<hi904Tg> ZDB-PUB-101115-11; (primary motor neuron increased amount) mib1<ta52b/ta52b>; vu12Tg ZDB-PUB-070504-3; 13 more
- tlr3: (regeneration decreased occurrence) tlr3<ml111/ml111> ZDB-PUB-221018-23
- lbx1a: (inhibitory interneuron decreased amount) lbx1a<sa1496/sa1496> ZDB-PUB-210820-8
- dmrt3a: (anterior side mislocalised) dmrt3a<uu232/uu232> (AB) ZDB-PUB-200503-3
- prkci: (has fewer parts of type oligodendrocyte) vu12Tg + MO3-prkci ZDB-PUB-140101-23; (has fewer parts of type radial glial cell) WT + MO3-prkci ZDB-PUB-140101-23
- nomo: (GABAergic neuron decreased amount) nomo<zf3952/zf3952>; ion84Tg/ion84Tg ZDB-PUB-240123-5; (glutamatergic neuron decreased amount) nomo<zf3952/zf3952>; nns14Tg/nns14Tg ZDB-PUB-240123-5
- dnai4: (epithelial cilium movement involved in extracellular fluid movement asynchronous) WT + MO2-dnai4 ZDB-PUB-180731-13; (cilium movement quality) WT + MO1-dnai4 ZDB-PUB-180731-13; (cilium movement quality) WT + MO2-dnai4 ZDB-PUB-180731-13; 1 more
- utp11: (lacks all parts of type ventricular zone radial glial cell) utp11<hi2937Tg/hi2937Tg> (AB/TU) ZDB-PUB-100910-14
- ptk7a: (macrophage increased amount) ptk7a<hsc9/hsc9>; gl22Tg ZDB-PUB-181215-18; (bent) ptk7a<hsc9/hsc9> ZDB-PUB-181215-18; (cerebrospinal fluid circulation decreased occurrence) ptk7a<hsc9/hsc9> ZDB-PUB-181215-18
- chata: (motor neuron axon guidance decreased process quality) WT + MO2-chata ZDB-PUB-150908-8
- cc2d1a: (cilium structure) WT + TALEN1-cc2d1a ZDB-PUB-201120-142; (cilium structure) cc2d1a<phk1/+> ZDB-PUB-201120-142
- ctnnb2 (catenin, beta 2): (decreased width) WT + MO1-ctnnb2 ZDB-PUB-060313-12; (decreased length) WT + MO1-ctnnb2 ZDB-PUB-060313-12
- gle1: (decreased size) gle1<hi4161aTg/hi4161aTg> ZDB-PUB-120227-8; (lacks parts or has fewer parts of type secondary motor neuron) ml2Tg + MO1-gle1 + MO2-gle1 ZDB-PUB-120227-8; (apoptotic) gle1<hi4161aTg/hi4161aTg> ZDB-PUB-120227-8; 5 more
- nkx2.2a: (has fewer parts of type oligodendrocyte) vu17Tg; vu19Tg + MO4-nkx2.2a ZDB-PUB-110110-1; (has extra parts of type oligodendrocyte) vu17Tg; vu19Tg + MO4-nkx2.2a ZDB-PUB-110110-1
- aldh1a2: (anterior region has fewer parts of type motor neuron) aldh1a2<i26/i26> ZDB-PUB-011002-4; (anterior region has fewer parts of type spinal cord interneuron) aldh1a2<i26/i26> ZDB-PUB-011002-4
- fbxw7: (oligodendrocyte increased amount) fbxw7<vu56/vu56> ZDB-PUB-151106-4; (dorsal region has extra parts of type glioblast (sensu Vertebrata)) fbxw7<vu56/+>; vu12Tg (AB) ZDB-PUB-120507-7; (medial region mislocalised) fbxw7<vu56/vu56> ZDB-PUB-151106-4; 10 more
- smarcd1: (decreased thickness) WT + MO3-smarcd1 ZDB-PUB-151109-1; (decreased size) WT + MO3-smarcd1 ZDB-PUB-151109-1
- mur: (apoptotic) mur<th257/th257> ZDB-PUB-970210-19; (degenerate) mur<th257/th257> ZDB-PUB-970210-19; (neuroepithelial cell degenerate) mur<th257/th257> ZDB-PUB-970210-19
- gria2a: (has fewer parts of type motor neuron) rw0Tg + MO1-gria2a (AB) ZDB-PUB-140514-8
- nedd1: (apoptotic) WT + MO1-nedd1 + MO2-nedd1 ZDB-PUB-100223-12
- ppm1e: (apoptotic) WT + MO1-ppm1e ZDB-PUB-061229-2
- nus1: (increased accumulation spinal cord cholesterol) WT + MO1-nus1 ZDB-PUB-210319-12
- unm_tc234e: (degenerate) unm_tc234e<tc234e/tc234e> ZDB-PUB-970210-19
- rraga: (central nervous system myelination decreased occurrence) rraga<st77/st77> (TL) ZDB-PUB-181107-12; (ventral region has fewer parts of type oligodendrocyte myelin sheath) rraga<st77/st77> (TL) ZDB-PUB-181107-12; (central nervous system myelination decreased occurrence) rraga<st77/st77>; ue101Tg; ue102Tg (TL) ZDB-PUB-181107-12
- auts2a: (Rohon-Beard neuron decreased amount) WT + MO1-auts2a ZDB-PUB-130201-20; (motor neuron decreased amount) ml2Tg + MO1-auts2a ZDB-PUB-130201-20
- otpa: (motor neuron decreased amount) otpa<m866/m866> ZDB-PUB-130703-35
- nsd2: (motor neuron sparse) rw0Tg + MO1-nsd2 ZDB-PUB-101018-30
- l1camb: (oligodendrocyte decreased amount) zf2139Tg + MO3-l1camb ZDB-PUB-190308-14; (oligodendrocyte decreased amount) zf2139Tg + MO4-l1camb ZDB-PUB-190308-14
- nfascb: (central nervous system myelin formation decreased process quality) nfascb<tum203/tum203>; ue2Tg ZDB-PUB-191024-2; (myelin sheath surrounding spinal cord neuronal cell body) nfascb<ue56/+> ZDB-PUB-191126-4; (myelin sheath decreased length) nfascb<ue56/+> ZDB-PUB-191126-4; 14 more
- slc25a46: (mitochondrion aggregated) WT + MO1-slc25a46 ZDB-PUB-150715-10; (neuron projection decreased amount) vu19Tg + MO1-slc25a46 ZDB-PUB-150715-10
- sptan1: (voltage-gated sodium channel complex decreased amount) sptan1<st60/st60> ZDB-PUB-070303-44
- gan: (decreased amount) AB + MO1-gan ZDB-PUB-190911-9; (axon protruding) AB + MO1-gan ZDB-PUB-190911-9
- lars1b: (autolysosome increased distribution) lars1b<oi3/oi3>; oi2Tg (AB) ZDB-PUB-210418-12; (autophagosome increased distribution) lars1b<oi3/oi3>; oi2Tg (AB) ZDB-PUB-210418-12
- pes1 (pescadillo ribosomal biogenesis factor 1): (ventral region has extra parts of type oligodendrocyte) pes<vu166/vu166>; vu12Tg ZDB-PUB-120306-13; (has fewer parts of type radial glial cell cell projection) pes<vu166/vu166> (AB) ZDB-PUB-120306-13; (dorsal region has fewer parts of type oligodendrocyte) pes<vu166/vu166>; vu12Tg ZDB-PUB-120306-13; 4 more
- mir219-1: (dorsal side has fewer parts of type oligodendrocyte) vu12Tg + MO1-mir219-1 ZDB-PUB-100317-22
- fshb: (curved) WT + MO1-fshb ZDB-PUB-111129-34
- cybb (cytochrome b-245 beta chain): (axon defasciculated) cybb<pu22/pu22> (AB) ZDB-PUB-180530-1
- sumf1: (lysosome increased amount) sumf1<la015919Tg/la015919Tg> (TL) ZDB-PUB-220622-49
- anh: (apoptotic) anh<m767/m767> (AB) ZDB-PUB-970210-18; (chromosome broken) anh<m767/m767> (AB) ZDB-PUB-970210-18
- rtn4b: (has fewer parts of type motor neuron) ml2Tg + MO2-rtn4b ZDB-PUB-140513-98
- dolk: (axon decreased amount) dolk<p420/p420> ZDB-PUB-210602-11; (neuronal cell body mislocalised) dolk<p420/p420> ZDB-PUB-210602-11; (neuronal cell body increased amount) dolk<p420/p420> ZDB-PUB-210602-11
- nek1: (bent) nek1<uab303/uab303> (EKW) ZDB-PUB-200621-11
- rb1cc1: (autophagy decreased frequency) rb1cc1<jt1/jt1> ZDB-PUB-161108-6
- stat3: (bent) stat3<stl27/stl27> ZDB-PUB-170222-3; (bent) stat3<sa15744/sa15744> ZDB-PUB-170222-3
- cntnap1: (central nervous system myelin formation decreased process quality) cntnap1<tum205/tum205>; ue2Tg ZDB-PUB-191024-2; (myelin sheath surrounding spinal cord neuronal cell body) cntnap1<tum205/tum205>; ue2Tg ZDB-PUB-191024-2; (central nervous system myelin formation decreased rate) cntnap1<sa12772/sa12772>; ue2Tg ZDB-PUB-191126-4; 3 more
- gnl3 (G protein nucleolar 3): (lacks all parts of type ventricular zone radial glial cell) gnl3<hi299Tg/hi299Tg> (AB/TU) ZDB-PUB-100910-14
- smc2: (necrotic) smc2<zf3797/zf3797> (AB) ZDB-PUB-210929-8
- pink1: (primary motor neuron decreased amount) AB + MO1-pink1 + MO2-pink1 ZDB-PUB-080826-16; (curved ventral) AB + MO1-pink1 + MO2-pink1 ZDB-PUB-080826-16; (apoptotic) AB + MO1-pink1 + MO2-pink1 ZDB-PUB-080826-16; 1 more
- nde1: (apoptotic process increased process quality) nde1<zf3784/zf3784> (TU) ZDB-PUB-220305-9
- htr1ab: (motor neuron decreased amount) nns5Tg + MO1-htr1ab ZDB-PUB-151114-2
- fzd8a: (glioblast (sensu Vertebrata) decreased amount) vu12Tg + MO1-fzd8a ZDB-PUB-081022-30; (radial glial cell disorganized) vu12Tg + MO1-fzd8a ZDB-PUB-081022-30; (glioblast (sensu Vertebrata) absent) vu12Tg + MO1-fzd8a ZDB-PUB-081022-30; 2 more
- smo: (morphology) smo<b641/b641>; sqet33Et ZDB-PUB-130308-5; (lacks all parts of type oligodendrocyte) smo<b641/b641> ZDB-PUB-020812-2; (curved) WT + MO4-smo + MO4-tp53 ZDB-PUB-070614-15; 7 more
- drd4a: (motor neuron decreased amount) ml2Tg + MO1-drd4a ZDB-PUB-130703-35; (motor neuron decreased amount) WT + MO2-drd4a ZDB-PUB-130703-35
- gja1b: (has fewer parts of type ependymal cell motile cilium) AB + MO6-gja1b ZDB-PUB-200422-170; (ependymal cell decreased amount) cms5Tg + MO6-gja1b ZDB-PUB-200422-170; (has fewer parts of type ependymal cell motile cilium) gja1b<cms6/cms6> ZDB-PUB-200422-170
- unm_ty19a: (degenerate) unm_ty19a<ty19a/ty19a> ZDB-PUB-970210-19
- cfap53: (motile cilium immobile) WT + MO2-cfap53 ZDB-PUB-141217-15
- eftud2 (elongation factor Tu GTP binding domain containing 2): (apoptotic process increased occurrence) eftud2<mw704/mw704> ZDB-PUB-150630-11; (apoptotic process increased occurrence) eftud2<fn10a/fn10a> (TL) ZDB-PUB-161203-16; (neuroblast (sensu Vertebrata) deformed) eftud2<fn10a/fn10a> (TL) ZDB-PUB-161203-16; 2 more
- nptx2a: (motor neuron has fewer parts of type motor neuron synapse) nptx2a<biu6/biu6> ZDB-PUB-141204-10
- dnaaf4: (cilium decreased length) WT + MO1-dnaaf4 + MO2-dnaaf4 ZDB-PUB-130607-13
- tsc2: (protein serine/threonine kinase activity increased occurrence) tsc2<vu242/vu242> (AB) ZDB-PUB-101027-19
- abcc4: (has fewer parts of type ependymal cell cilium) abcc4<zf560/zf560> ZDB-PUB-140901-1
- aclya: (motor neuron axon guidance decreased process quality) WT + MO1-aclya ZDB-PUB-150908-8
- capn1a (calpain 1, (mu/I) large subunit a): (motor neuron disorganized) AB/TU + MO1-capn1a ZDB-PUB-160507-4
- fmr1: (GABAergic neuron increased amount) fmr1<hu2787/hu2787>; ml2Tg/ml2Tg ZDB-PUB-221122-14; (synapse spatial pattern) fmr1<hu2787/hu2787> ZDB-PUB-221122-14; (synapse decreased amount) fmr1<hu2787/hu2787> ZDB-PUB-221122-14; 2 more
- wnt5b: (has extra parts of type ventricular zone radial glial cell) wnt5b<hi2735bTg/hi2735bTg> (AB/TU) ZDB-PUB-100910-14
- chrnb2bl: (Rohon-Beard neuron decreased amount) WT + MO1-chrnb2bl ZDB-PUB-080826-9
- unm_te356b: (degenerate) unm_te356b<te356b/te356b> ZDB-PUB-970210-19
- gabra1: (has fewer parts of type spinal cord inhibitory synapse) gabra1<udm103/udm103>; ot1Tg ZDB-PUB-181017-15; (GABAergic neuron decreased distribution) gabra1<udm103/udm103> ZDB-PUB-181017-15; (GABAergic neuron decreased amount) gabra1<udm103/udm103> ZDB-PUB-181017-15; 1 more
- plk1: (apoptotic) WT + MO2-plk1 ZDB-PUB-100621-32
- hmgcs1: (oligodendrocyte mislocalised dorsally) hmgcs1<vu57/vu57>; vu12Tg ZDB-PUB-140513-462; (oligodendrocyte poorly differentiated) hmgcs1<vu57/vu57> (AB) ZDB-PUB-140513-462; (has fewer parts of type spinal cord oligodendrocyte) hmgcs1<vu57/vu57>; vu12Tg ZDB-PUB-140513-462; 6 more
- chd7: (oligodendrocyte decreased amount) chd7<ah517/ah517>; vu12Tg (AB) ZDB-PUB-230910-59
- fbxl4: (decreased size) fbxl4<sa12470/sa12470> ZDB-PUB-230822-51
- rsph9: (cilium movement process quality) rsph9<uw208/uw208>; hsc5Tg/+ ZDB-PUB-161001-5
- trip4: (motor neuron mislocalised) WT + MO2-trip4 ZDB-PUB-160301-4; (motor neuron mislocalised) WT + MO1-trip4 ZDB-PUB-160301-4
- gdnfa: (decreased distribution) gdnfa<ot218/ot218>; ot80Tg (AB) ZDB-PUB-200626-10; (decreased amount) gdnfa<ot218/ot218>; ot80Tg (AB) ZDB-PUB-200626-10
- dvl2: (duplicated) WT + MO1-dvl2 ZDB-PUB-070330-43
- klc4: (absent) klc4<uw314/uw314> (AB) ZDB-PUB-221018-32
- spast: (motor neuron branchiness) AB + MO3-spast ZDB-PUB-130816-26; (motor neuron truncated) AB + MO3-spast ZDB-PUB-130816-26; (microtubule cytoskeleton organization disrupted) WT + MO3-spast ZDB-PUB-160109-6; 1 more
- hdac8 (histone deacetylase 8): (apoptotic process increased process quality) AB + MO3-hdac8 ZDB-PUB-180922-8
- sox3: (nucleus decreased amount) WT + MO1-sox3 + MO2-sox3 ZDB-PUB-080630-4
- ptpn12: (curved) WT + MO1-ptpn12 ZDB-PUB-150808-6
- myrf: (myelination decreased process quality) myrf<ue70/ue70> (TL) ZDB-PUB-210922-24; (myelin accumulating cell decreased distribution) myrf<ue70/ue70>; ue2Tg (TL) ZDB-PUB-210922-24; (oligodendrocyte decreased amount) myrf<ue70/ue70>; zf3078Tg (TL) ZDB-PUB-210922-24; 1 more
- slc16a2 (solute carrier family 16 member 2): (neuron decreased amount) AB + MO5-slc16a2 ZDB-PUB-140601-8; (increased amount) AB + MO5-slc16a2 ZDB-PUB-171204-35; (decreased amount) AB + MO5-slc16a2 ZDB-PUB-171204-35; 4 more
- dnaaf3: (cilium decreased mobility) WT + MO2-dnaaf3 ZDB-PUB-120306-22
- cdh1: (anterior region morphology) cdh1<rk3/rk3> ZDB-PUB-050523-7
- dtx1: (neuroblast decreased amount) TU + MO1-dtx1 ZDB-PUB-151231-7
- foxh1 (forkhead box H1): (morphology) foxh1<m768/m768> (AB) ZDB-PUB-970210-22
- opa1 (OPA1 mitochondrial dynamin like GTPase): (decreased size) opa1<muz123/+> ZDB-PUB-230822-51

Further genes annotated to more specific terms (72):
- adamts9 (ADAM metallopeptidase with thrombospondin type 1 motif, 9)
- adrb1 (adrenoceptor beta 1)
- adrb2b (adrenoceptor beta 2, surface b)
- ap1s1 (adaptor related protein complex 1 subunit sigma 1)
- arnt2 (aryl hydrocarbon receptor nuclear translocator 2)
- ascl1a (achaete-scute family bHLH transcription factor 1a)
- ascl1b (achaete-scute family bHLH transcription factor 1b)
- atp1a1a.1 (ATPase Na+/K+ transporting subunit alpha 1a, tandem duplicate 1)
- balh
- blo
- brd2a (bromodomain containing 2a)
- ccdc88c (coiled-coil and HOOK domain protein 88C)
- cep131 (centrosomal protein 131)
- cep290 (centrosomal protein 290)
- cep70 (centrosomal protein 70)
- chl1a (cell adhesion molecule L1 like a)
- crb1 (crumbs cell polarity complex component 1)
- daw1 (dynein assembly factor with WD repeats 1)
- dcc (DCC netrin 1 receptor)
- dll4 (delta like canonical Notch ligand 4)
- dnaaf1 (dynein axonemal assembly factor 1)
- dnah10 (dynein axonemal heavy chain 10)
- dre-mir-132-1 (microRNA 132-1)
- dstyk (dual serine/threonine and tyrosine protein kinase)
- dzip1 (DAZ interacting zinc finger protein 1)
- epha4a (eph receptor A4a)
- epha4b (eph receptor A4b)
- espn (espin)
- fal
- fbxo5 (F-box protein 5)
- flw
- foxj1a (forkhead box J1a)
- fzd3a (frizzled class receptor 3a)
- gata2a (GATA binding protein 2a)
- gjd1a (gap junction protein delta 1a)
- gjd2a
- gli1 (GLI family zinc finger 1)
- ift172 (intraflagellar transport 172)
- ift88 (intraflagellar transport 88 homolog)
- ippk (inositol-pentakisphosphate 2-kinase)
- isl1a (ISL LIM homeobox 1a)
- katnb1 (katanin regulatory subunit B1)
- kif3a (kinesin family member 3A)
- kif3b (kinesin family member 3B)
- kif6 (kinesin family member 6)
- kif7 (kinesin family member 7)
- lfng (LFNG O-fucosylpeptide 3-beta-N-acetylglucosaminyltransferase)
- nkx2-9 (NK2 homeobox 9)
- nkx6-1 (NK6 homeobox 1)
- nme5 (NME/NM23 family member 5)
- odad3 (outer dynein arm docking complex subunit 3)
- pals1a (protein associated with LIN7 1, MAGUK p55 family member a)
- pard6gb (par-6 family cell polarity regulator gamma b)
- pkd2l1 (polycystic kidney disease 2-like 1)
- psen2 (presenilin 2)
- racgap1 (Rac GTPase activating protein 1)
- scrib (scribble planar cell polarity protein)
- septin15 (septin 15)
- slc6a9 (solute carrier family 6 member 9)
- sps
- sspo (SCO-spondin)
- tal1 (T-cell acute lymphocytic leukemia 1)
- tal2 (T-cell acute lymphocytic leukemia 2)
- tardbpa (TAR DNA binding protein a)
- tardbpb (TAR DNA binding protein b)
- tjp1b (tight junction protein 1b)
- unm_tg310a
- unm_tm126
- unm_tz227c
- washc5 (WASH complex subunit 5)
- zic6 (zic family member 6)
- zmynd10 (zinc finger, MYND-type containing 10)

Identifier: ZFA:0000075
Synonyms: medulla spinalis
Parent terms: is a anatomical entity; is a cavitated compound organ; part of central nervous system
Child terms with annotated genes: dorsal funiculus (2); ventral funiculus (2); spinal cord interneuron (48); floor plate spinal cord region (8); central canal (55); roof plate spinal cord region (3); spinal nerve root (3)
